Organism: Caenorhabditis elegans
Source: Alliance of Genome Resources disease annotations
Evidence codes: IEA electronic annotation

Associated genes (3):
- hog-1 (HintN domain-containing protein): implicated via orthology, IEA based on Ihh (Mmu)
- wrt-4 (Warthog protein 4 N-product): implicated via orthology, IEA based on Ihh (Mmu)
- wrt-7 (Warthog protein 1): implicated via orthology, IEA based on Ihh (Mmu)

Disease: annular pancreas
A pancreas disease characterized by autosomal dominant inheritance of the annular pancreas (head of the pancreas forming a ring around the second portion of the duodenum) and duodenal stenosis.
Identifier: DOID:0060850
Parent terms: is a pancreas disease
